clathrin coat disassembly (GO:0072318)
Homo sapiens, miEAA, GO Annotations indirect mature

microRNAs (89):
- hsa-let-7b-5p
- hsa-miR-1-3p
- hsa-miR-105-5p
- hsa-miR-106a-3p
- hsa-miR-106a-5p
- hsa-miR-106b-5p
- hsa-miR-10a-5p
- hsa-miR-1297
- hsa-miR-130a-3p
- hsa-miR-130b-3p
- hsa-miR-130b-5p
- hsa-miR-142-5p
- hsa-miR-149-5p
- hsa-miR-151a-5p
- hsa-miR-15a-5p
- hsa-miR-15b-5p
- hsa-miR-16-5p
- hsa-miR-17-5p
- hsa-miR-1914-5p
- hsa-miR-195-5p
- hsa-miR-19a-3p
- hsa-miR-19b-3p
- hsa-miR-205-5p
- hsa-miR-20a-5p
- hsa-miR-20b-5p
- hsa-miR-25-3p
- hsa-miR-26a-5p
- hsa-miR-26b-5p
- hsa-miR-301a-3p
- hsa-miR-301b-3p
- hsa-miR-3064-3p
- hsa-miR-32-3p
- hsa-miR-320a-3p
- hsa-miR-324-3p
- hsa-miR-331-3p
- hsa-miR-338-5p
- hsa-miR-33a-3p
- hsa-miR-33a-5p
- hsa-miR-340-5p
- hsa-miR-3609
- hsa-miR-365a-3p
- hsa-miR-365b-3p
- hsa-miR-3666
- hsa-miR-3667-3p
- hsa-miR-3671
- hsa-miR-3692-3p
- hsa-miR-424-5p
- hsa-miR-4272
- hsa-miR-4295
- hsa-miR-4307
- hsa-miR-4436b-5p
- hsa-miR-4465
- hsa-miR-448
- hsa-miR-4524a-5p
- hsa-miR-4524b-5p
- hsa-miR-454-3p
- hsa-miR-4796-3p
- hsa-miR-497-5p
- hsa-miR-503-5p
- hsa-miR-5089-3p
- hsa-miR-519a-3p
- hsa-miR-519b-3p
- hsa-miR-519c-3p
- hsa-miR-519d-3p
- hsa-miR-526b-3p
- hsa-miR-548ah-5p
- hsa-miR-5590-3p
- hsa-miR-5697
- hsa-miR-580-3p
- hsa-miR-587
- hsa-miR-607
- hsa-miR-6074
- hsa-miR-615-3p
- hsa-miR-625-3p
- hsa-miR-646
- hsa-miR-6509-3p
- hsa-miR-6509-5p
- hsa-miR-6734-3p
- hsa-miR-6801-3p
- hsa-miR-6810-3p
- hsa-miR-6826-3p
- hsa-miR-6838-5p
- hsa-miR-6868-3p
- hsa-miR-744-5p
- hsa-miR-7853-5p
- hsa-miR-802
- hsa-miR-877-5p
- hsa-miR-92a-3p
- hsa-miR-93-5p
